# storage vacuole

Organism: Canis lupus familiaris
Source: Gene Ontology annotations
Aspect: cellular component
Evidence codes: IEA electronic annotation

A vacuole that functions primarily in the storage of materials, including nutrients, pigments, waste products, and small molecules.

Genes annotated directly (2):
- STX4 (syntaxin 4): located in, IEA
- ARHGEF7 (Rho guanine nucleotide exchange factor 7): located in, IEA

Identifier: GO:0000322
Parent terms: is a vacuole
